Anteromedial visual area, layer 1
Mus musculus, Enrichr library Allen Brain Atlas

Set type: genes expressed above or below the brain average in a brain structure
Resource: http://www.brain-map.org/

Up-regulated or higher (301):
Ablim3, Ttc13, Zswim3, Pdzrn3, Cd7, Fcer1a, Habp2, Cdca3, Ms4a7, Ulbp1, Brd3, Gpa33, Slc9a5, Ube2l6, Crls1, Asb17, Lipc, Bpifb2, Nars2, Scamp2, Exosc10, Pik3cg, Igfn1, Tnnc1, Mn1,
Fosb, Ska1, Rgmb, Wnk2, Procr, Mphosph6, Egln1, C2ORF70, Foxs1, Tnfrsf13b, Ero1a, Duox1, Cwf19l1, Nme6, Stxbp6, Svbp, Tyrp1, Gabra6, L3mbtl4, Tgm4, Zbtb16, Inhba, Ramp1, C2ORF80, Padi6,
Filip1, Prr3, Arpp19, C3ORF58, Cyp2r1, Pard6a, Med6, Ppp1r14d, Prss58, Kbtbd12, Herc6, Drd3, Ccn3, Cldn23, Neil3, Birc7, Zdhhc12, Tes, Slc10a1, Ltb, Nlrp2, Zfp771, Emilin1, Abtb2, Tmem45a,
Edn2, Sack1e, Pah, Klhl31, Bmp1, Mtbp, Ppat, Egr3, Ppp3cc, Enc1, B3galnt2, Lmtk2, Arl13b, Ttc9, C17ORF50, Angptl1, Abhd14a, Sox30, C17ORF53, Ubtd2, Sil1, Fzd1, Nol4, Lrrc8b, Frmd6,
Tsga10ip, Met, DEFB116, Fbxl14, Acer3, Ltb4r1, Dsc2, Cdh19, Nhej1, SLFN12L, Tagln2, Mrgprx3-ps, Rnf144a, Ccnt1, Kif2c, Ltk, Nr4a1, Bmpr1b, Sf3b3, Or10s1, Papolb, Cd300ld, Pde6a, Trappc6a, Igfbp6,
Bcor, Trdmt1, Cryz, Ckmt2, Urb1, Ankrd12, Fzd3, Tiparp, Tec, Large1, Dact2, Syt16, Mst1r, Irs2, Icam2, Camp, Rln3, Ptgfrn, Wnt10a, Ptgs2, Upk2, Lca5l, Rab17, C17ORF99, Stk33,
Vip, Baz1a, Rbp2, Nckap1l, Clock, Klk5, Uevld, Slc17a2, Ncapg, Dcc, Kcnh3, A2ml1, Plekha4, Usp51, Plekho2, Zdhhc16, Sbno1, Gadd45b, Trim28, Tmem198, Krt79, Ppp1r37, Fxyd4, Pign, Hoxb6,
Ibsp, CYP3A7, C11ORF68, LOC100129924, Pla2g2e, Slc16a11, Cnksr2, Dtx4, Cdkn1a, Dusp6, Prex1, Heatr5a, Gpr33, Sesn2, C2cd4a, Hilpda, Sntb1, Mmp20, Egr2, Vgll3, Tgfbr1, Cyp26b1, Rassf3, Mpz, Eid2,
ZNF416, LOC102723903, Rtn4rl2, Zfp37, Ccbe1, Hsd17b1, Noc4l, Ttll11, Ifna4, Lat, Gins2, Dclre1b, Smarca4, Slc39a8, Spef2, Smpdl3b, B3gnt8, Emx1, Lipg, Polr2d, Tmem217, Serpina5, Tg, Htr3a, Plpp2,
Fzd9, Rdm1, Bcl2l14, Mertk, Septin1, Cort, S1pr4, Bmx, Hoxa7, Thnsl2, Il17ra, Mylk3, Echdc2, Kcne3, Antxr2, Ninj2, Zdhhc8, Adora2a, C9ORF114, Srd5a2, Lhx2, Asf1a, Stard8, Esm1, Esyt3,
Acot9, Fam78a, Il1a, Rgs9bp, Cfap251, Rnf213, Smtnl1, Spata2, CLEC18B, CXORF56, Popdc2, Lsm6, Ccn1, Stag3, AKR1C4, Pak5, Dach2, Dhh, REG1A, KIAA1324L, Slc36a2, Ddx19a, Dctn6, Rag2, SERHL2,
Sp6, Rab3d, Ldb2, Trib1, Slc17a5, Cecr2, Pak6, Adrb1, Opn1sw, Alkbh7, Prkd1, Apbb3, Npnt, Trpa1, Nmi, Ap1s3, Nop2, Nipa2, Mcm9, C9ORF116, Poldip2, Asgr2, Cbr3, Zranb3, Wdr25,
Sult2b1

Down-regulated or lower (300):
Abca2 Ache Acsl6 Acta2 Actb Adam23 Adh4 Adh5 Adprh Akt1 Aldoa Aldoc Ank Aplp1 Apoe Arhgef10 Arl2 Arl8a Arrb1 Arrdc3 Dok1 Asb15 Asnsd1 Aspa Atg4a
Atl3 Atp1a2 Atp1a4 Atp5f1c Atp5mc3 Atp5pb Atp6ap2 Atp6v0a2 Atp6v0c Atp6v0e2 Atxn2l Aurkaip1 Bbs2 Bcl3 Begain Bivm Bnipl Bzw1 C19ORF66 C19ORF81 C20ORF194 C20ORF27 C5ORF45 C6ORF136 Ca2
Cacna2d2 Caprin1 Ccdc6 Ccl28 Cct2 Cd164 Cd81 Cd9 Cdh18 Cdk18 Celf4 Cfdp1 Chchd10 Cherp Chid1 Ckb Clcn6 Cldn11 Clptm1 Clstn3 Cntfr Cntn2 Col16a1 Cope Cops7a
Copz2 Creb5 Cryab Csde1 Ctsd CTSV CYP2J2 Daam1 Daam2 Dcaf11 Dctn2 Dennd5a Disp2 Dmac2 Dnajc18 Dnajc9 Dock9 Dop1a Dpp6 Drc4 Dtx3 Dync1i1 E2f1 Ech1 Ecsit
Eef2 Eid3 Eif3a Eif4g2 Elovl6 Enpp5 Eps15 Ercc6l Fa2h Fah Fastk Flii Flnb Fnbp1 Frmd4a G3bp2 Gbx1 Gjb1 Gjb3 Gjc3 Gnl3l Golga7 Gorasp1 Got2 Gpr162
Gpr37 Gpr37l1 Grem1 Gsn Gtf3c1 Gusb H2az1 Habp4 Haghl Hdhd2 Heatr5b Hectd4 Higd1b Hspa4l Ik Inpp5b Iqsec3 ISY1-RAB43 Isyna1 Itpk1 Ivd Jam3 Kbtbd11 KIAA0100 KIAA0930
Klhdc8a Klhl36 Klhl5 Klhl7 Krt26 Kynu Lbx1 Lemd2 Lgals8 Lgmn Lig1 Lrp11 Lyrm4 Magee1 Map2k6 Mapre3 Mastl Mdc1 Med29 Mgrn1 Mkln1 Mmachc Mog Mrfap1 Mrm2
Mag Mthfsd Mvp Naca Ncs1 Nde1 Ndrg2 Ndufa6 Ndufb7 Ndufb8 Ndufs3 Nfasc Ngdn Nicn1 Noc3l Npc1 Npc2 Npr2 Nrap Nsf Ogdh Olfml1 Olig1 Osbpl9 Pcmtd1
Pdxk Pgam1 Phc3 Phgdh Phlda1 Pip4p1 Plekhh1 Pnkd Ppa2 Ppp1r13b Ppp2r5b Ppp6r3 Prdm11 Mbp Prkar1a Prkar1b Psma7 Psmb11 Psmb7 Ptgr2 Ptprcap Puf60 Qdpr Rab11b Rap1gap
Rasgrp3 Rcan2 Rcc2 Rcl1 Rcn2 Reep2 Rere Rgs7 Rnf122 Rnf13 Rnf151 Snurf Rpgrip1 Rpl17 Rpl23 Rpl24 Rpl4 Rps28 Rtkn Rtn1 Rusc1 Sar1b Sdad1 Sdha Sdhb
Septin4 Serinc1 Sez6l2 Sf3a1 Sf3a3 Sgk1 Sh3kbp1 Slc25a10 Slc38a2 Slc8a3 Slco3a1 Smarcc2 Sos2 Spock2 Spr Sqstm1 St8sia1 Sun1 Taf6 Tafa5 Timm13 Tmem63a Tmpo Tnfaip6 Tnni1
Tom1l2 Traf3ip2 Traf5 Trap1 Tspan13 Tspan2 Tspan7 Ttc1 Tubb2b Ube2o Umps Utp6 Vdac3 Vldlr Wdfy3 Wdr43 Wdr75 Whrn Zdhhc9 Zfp280c Zfp518b Zfp598 Zmat2 Zmynd8 ZNF383
